Organism: Homo sapiens
Source: TransmiR v3, ChIP-seq

Level 1: binding at a predicted promoter (64):
hsa-mir-6529, hsa-let-7b, hsa-mir-548ag-2, hsa-mir-1296, hsa-mir-5089, hsa-mir-6724-4, hsa-mir-330, hsa-mir-8089, hsa-mir-3648-1, hsa-mir-6071, hsa-mir-6883, hsa-mir-4465, hsa-mir-6837, hsa-mir-4464, hsa-mir-3648-2, hsa-mir-7112, hsa-mir-4746, hsa-mir-12136, hsa-mir-199b, hsa-mir-12135, hsa-mir-1250, hsa-mir-10396b, hsa-let-7a-3, hsa-mir-663a, hsa-mir-4732,
hsa-mir-342, hsa-mir-1843, hsa-mir-6724-3, hsa-mir-7854, hsa-mir-4767, hsa-mir-12114, hsa-mir-5571, hsa-mir-4745, hsa-mir-451a, hsa-mir-7704, hsa-mir-11401, hsa-mir-657, hsa-mir-3154, hsa-mir-4257, hsa-mir-3907, hsa-mir-10401, hsa-mir-4287, hsa-mir-10396a, hsa-mir-6859-1, hsa-mir-3619, hsa-mir-6782, hsa-mir-5004, hsa-mir-12126, hsa-mir-3679, hsa-mir-1303,
hsa-mir-4759, hsa-mir-12118, hsa-mir-6129, hsa-mir-6863, hsa-mir-4763, hsa-mir-6504, hsa-mir-6724-2, hsa-mir-3650, hsa-mir-4728, hsa-mir-6741, hsa-mir-338, hsa-mir-144, hsa-mir-4515, hsa-mir-6724-1

Level 2: binding at a promoter supported by high-throughput data (68):
- hsa-mir-1244-1
- hsa-mir-1278
- hsa-mir-1292
- hsa-mir-1293
- hsa-mir-151a
- hsa-mir-194-1
- hsa-mir-215
- hsa-mir-30b
- hsa-mir-30d
- hsa-mir-3115
- hsa-mir-3173
- hsa-mir-3192
- hsa-mir-324
- hsa-mir-3605
- hsa-mir-3620
- hsa-mir-3926-1
- hsa-mir-3939
- hsa-mir-4263
- hsa-mir-4469
- hsa-mir-4470
- hsa-mir-4485
- hsa-mir-449a
- hsa-mir-449b
- hsa-mir-449c
- hsa-mir-4506
- hsa-mir-4523
- hsa-mir-4642
- hsa-mir-4668
- hsa-mir-4669
- hsa-mir-4688
- hsa-mir-4714
- hsa-mir-4723
- hsa-mir-4781
- hsa-mir-5000
- hsa-mir-548d-1
- hsa-mir-5585
- hsa-mir-5692b
- hsa-mir-590
- hsa-mir-600
- hsa-mir-601
- hsa-mir-607
- hsa-mir-6132
- hsa-mir-619
- hsa-mir-625
- hsa-mir-634
- hsa-mir-6759
- hsa-mir-6767
- hsa-mir-6772
- hsa-mir-6779
- hsa-mir-6802
- hsa-mir-6803
- hsa-mir-6804
- hsa-mir-6808
- hsa-mir-6813
- hsa-mir-6816
- hsa-mir-6818
- hsa-mir-6866
- hsa-mir-6869
- hsa-mir-7150
- hsa-mir-762
- hsa-mir-8063
- hsa-mir-8075
- hsa-mir-877
- hsa-mir-941-1
- hsa-mir-941-2
- hsa-mir-941-3
- hsa-mir-941-4
- hsa-mir-941-5

Transcription factor: HDAC3 (histone deacetylase 3)
